GO term: positive regulation of myeloid cell apoptotic process
Species: Bos taurus
Database: Gene Ontology annotations
Description: Any process that activates or increases the frequency, rate, or extent of myeloid cell apoptotic process.
Identifier: GO:0033034
Synonyms: up regulation of myeloid cell apoptosis; up-regulation of myeloid cell apoptosis; upregulation of myeloid cell apoptosis
Parent terms: is a regulation of myeloid cell apoptotic process; is a positive regulation of apoptotic process
Regulates: positively regulates myeloid cell apoptotic process
Child terms with annotated genes: positive regulation of neutrophil apoptotic process (3); positive regulation of macrophage apoptotic process (3)
Aspect: biological process
Evidence codes: ISS sequence or structural similarity

Genes annotated directly (1):
- ADIPOQ (adiponectin, C1Q and collagen domain containing): involved in, ISS

Further genes annotated to more specific terms (6):
ANXA1, CDKN2A, MEF2C, PIK3CB, PIK3CD, SIRT1
